Conventional dendritic cell 2b(cDC2b), Brain, Glioblastoma
Mus musculus, CellMarker 2.0

Papers: Single-cell profiling of myeloid cells in glioblastoma across species and disease stage reveals macrophage competition and specialization. Nature neuroscience 2021 (PMID 33782623)
Tissue: Brain
Condition: Glioblastoma

Marker genes (13):
- Sell (selectin, lymphocyte): experiment (PMID 33782623)
- Ccl9 (C-C motif chemokine ligand 9): experiment (PMID 33782623)
- Tspo (translocator protein): experiment (PMID 33782623)
- Lmo1 (LIM domain only 1): experiment (PMID 33782623)
- Fcer1g (Fc receptor, IgE, high affinity I, gamma polypeptide): experiment (PMID 33782623)
- Ly6c2 (lymphocyte antigen 6 family memberC2): experiment (PMID 33782623)
- Cd209a (CD209a antigen): experiment (PMID 33782623)
- Lyz2 (lysozyme 2): experiment (PMID 33782623)
- Ccr2 (C-C motif chemokine receptor 2): experiment (PMID 33782623)
- Lgals3 (lectin, galactose binding, soluble 3): experiment (PMID 33782623)
- Zeb2 (zinc finger E-box binding homeobox 2): experiment (PMID 33782623)
- Wfdc17 (WAP four-disulfide core domain 17): experiment (PMID 33782623)
- Anxa2 (annexin A2): experiment (PMID 33782623)
